Organism: Danio rerio
Source: Gene Ontology annotations
Aspect: molecular function
Evidence codes: IBA biological aspect of ancestor

Genes annotated directly (1):
- dars2 (aspartyl-tRNA synthetase 2, mitochondrial): enables, IBA

GO term: aspartate-tRNA ligase activity
Catalysis of the reaction: ATP + L-aspartate + tRNA(Asp) = AMP + diphosphate + L-aspartyl-tRNA(Asp).
Identifier: GO:0004815
Synonyms: aspartyl-tRNA synthetase activity
Parent terms: is a aminoacyl-tRNA ligase activity
